Organism: Schizosaccharomyces pombe
Source: Gene Ontology annotations
Aspect: molecular function
Evidence codes: EXP inferred from experiment; IBA biological aspect of ancestor; IEA electronic annotation

Genes annotated directly (1):
- tkt1: enables, EXP (part of pentose-phosphate shunt, non-oxidative branch) PMID:9872416; IEA; IBA

GO term: transketolase activity
Catalysis of the reversible transfer of a 2-carbon ketol group (CH2OH-CO-) from a ketose phosphate donor to an aldose phosphate acceptor.
Identifier: GO:0004802
Parent terms: is a transketolase or transaldolase activity
